Transcription factor: SON (SON DNA and RNA binding protein)
Species: Homo sapiens
Database: ChEA3 tissue library, fibroblast
Content: genes co-expressed with the factor in samples of this tissue

Co-expressed genes (300):
USP8, PNRC2P1, GMFB, OSBPL6, AP000568.2, POLR2L, RP11-179A10.2, RP11-130L8.3, NABP1, UQCR10, UPF3AP2, RPEL1, HYPK, COX7B, LSM3, RGS16, NMT1, RPP25, NCALD, SNRPD3, RHEB, PPP2R5D, SNX22, MRPL57, BUB3,
PFDN4, POMP, RP11-324H7.1, POLR2J, EIF5AL1, SNRPB2, SERF1A, RP3-445O10.1, COXFA4, ARHGEF10, YIPF4, MAMDC4, C5orf63, UQCC3, RP11-734E19.1, DUT, RTF1, MESP1, ADIRF, RBM8A, UQCRFS1, SDHAF2, TCEA1P2, TMA7, MRPS21,
RPA3, GADD45GIP1, AIMP1, SUMO2, MED28, DNAJC15, NDUFB6, CISD2, MRPS14, SNRPF, CASKIN1, RCN2, MRPL14, NOL7, AGBL5, CCN6, NUDCD2, DNAJC19, CPB1, RPL36AL, COX5B, RP11-484L7.1, RSPH9, FOXD2, MRPL19,
FAM162A, CNNM2, SOD1, DDA1, SLA2, DDX24, P2RY11, KGD4, C1QTNF2, NR0B1, TUSC1, UBE2S, NUPR1, PSMB2, MRPL17, ELOC, SLC60A2P1, YTHDC1, C1D, SEM1, CFL1, FSCN3, FKBP3, LCMT2, TXN,
HPCA, ACOT13, VAPA, DERL2, RHCE, MCMDC2, SNRPD1, ARL3, COX20, TIMM44, KCP, C14orf39, UBE2L3, RP1-153P14.3, DDTL, TUSC2, RPRD2, H3-3A, FTH1, PGP, IER3IP1, SERF2, MPLKIP, NTNG1, POLE4,
CDK12, TBCAP3, HUWE1, SENP5, RP11-290O12.1, KCMF1, EML6, VCF2, JSRP1, NRDE2, CREBBP, TRIM33, WDR33, CETN2, PHB1, NACA4P, ZFAND6P1, C17orf67, DDX6, UPF2, ARL5A, NF1, UBR4, STMP1, DIMT1,
TSLIG2, C12orf75, HECTD4, PMS2, ARL2-SNX15, TMBIM6, ZNF609, EP300, EIF4A2P3, CSTB, ESF1, XXBAC-BPG248L24.12, KMT2A, TOP1, PSMD8, ARF3, EIF2B2, MEA1, RP11-96L14.7, ZBTB46, PRP4K, ZC3H6, PRICKLE4, PNN, COX17,
PCLAF, RPL12P13, CWF19L2, C21orf58, C22orf39, LUC7L3, TPR, RNF168, C1orf52, TRAPPC10, DDX18, MGMT, GATC, PRRC2C, SLC25A53, TGS1, PTPRN2, ERVK3-1, SMIM10L1, C9orf40, RSRC2, PIN4, RBX1, CHD8, CISD1,
MESD, ATP1B1, ANKRD17, DHX30, RP11-844P9.2, RNF114, MRPL50, BRD9, ENSA, BRD2, SFSWAP, TPM4P1, WBP11, NSD1, GINS2, HMSD, SMG1, CLEC2D, RNF24, CLASP1, DDX46, BLOC1S1, BAP1, SF3A1, TRRAP,
BPTF, DDX17, FDX1, PTCD1, SELENOK, KNOP1, NSFL1C, HNRNPU, AFF4, RP11-468E2.2, DOT1L, NENF, THRSP, RSBN1L, UBR5, SURF6, KMT2D, SFPQ, CIMIP2A, ERG28, HS3ST1, WNK1, SRRM2, CHD6, BRK1,
TOMM22, RFC1, ASXL2, HTT, CFD, WNT10A, HOXC9, HES1, ARL17A, GTF2H5, FARSB, DNAJC30, ZCCHC9, DGKG, FUNDC1, KIAA1143, RBM25, LIN7A, TRAPPC3, GNL3L, DYNC1I2P1, YWHAE, NSL1, KIF24, YIPF7,
MMP24, CCDC34, GEMIN7, LMTK1, TMEM223, GPATCH11, PAQR5, U2SURP, CLVS1, DOCK3, FOXJ3, CABP7, HSPA4, SENP3-EIF4A1, MIF4GD, STRN, CENPP, BOD1L1, ARG2, SAFB2, CMSS1, DND1, GTSE1, LYRM4, LUZP1
